# ventral reuniens nucleus

Organism: Mus musculus
Source: Enrichr library Allen Brain Atlas
Set type: genes expressed above or below the brain average in a brain structure
Resource: http://www.brain-map.org/

Up-regulated or higher (301):
Srgap1, Slc17a9, Nt5dc3, C9ORF142, Arid5b, Zfp865, Sox13, Slc29a3, Hacd4, Grk5, Adarb1, Kel, Kcnk16, Rcsd1, Ptpn3, Ankrd2, Traf5, Ptp4a3, Bank1, Gys2, Vapb, Oprm1, Ifit1, Prss45, Marchf3,
Lrtm2, Cntn3, Mpv17l2, Traf3ip2, Samd5, Pck2, Rims2, Tecta, Xylt2, L1cam, Tekt5, Tfap2e, Elf2, Slitrk3, Ap1g2, Tdrd7, Zdhhc22, Aldh4a1, Fap, Zfp407, Rora, Uts2, Mgat5b, Kcnj9, Pmvk,
Sh3d19, Vangl1, Igfbp5, Cnn2, Kcnc2, Spen, Erg, Gbx1, Sufu, Rai14, Ddhd1, Chrnb2, Ywhaq, Ube2e3, Prox1, B4galt3, Slitrk6, Itga2, Or10w1, Ramp3, Ceacam20, Gss, Fzr1, Adra2b, Marco,
Ctxn2, Rrad, Il13ra2, Ccndbp1, Itm2b, Agrn, Slc13a1, Hemgn, Srsf9, Cacna1c, Zfp804a, Tox, Kcnip4, Phf13, Crmp1, Grm4, Elf1, Cep55, Pdp1, Gpc1, Chaf1b, Avpi1, Prdx4, Tcf7l2, Clec1b,
Rad1, Agfg1, Hrh3, Tanc1, Sema6a, Cacng5, Slc39a12, Cit, Pou5f2, Ucn3, Gfod2, Inpp5a, Asb9, Dlgap5, Bmal1, F2r, Col4a1, Cr1l, Oxr1, Acmsd, Gtf2ird1, Osbpl3, Slc29a1, Lif, Cd3d,
Tm4sf20, Fryl, Plxdc2, Chst10, Prkcd, Zfp639, Camk2d, Pdp2, Rreb1, Tgds, Eif6, Klf6, Fhdc1, Trpm6, Mrps28, Pde7b, Necab1, Rtl3, Clmn, Slc23a2, Adgrg6, Ly6g6c, Rhoc, Mmp20, Tm7sf3,
Grm1, C20ORF194, Shc1, Cldn14, ZNF286A, Klhdc8a, Plekhg1, Qpctl, Shisal1, Dpysl5, Mlst8, Grid2ip, Lrrc15, Lbx1, Snupn, ACSM2A, Iyd, Mmp15, Ppp4r4, Stard6, Lysmd4, Sntb1, Avp, Atg4a, Sirt4,
Rims3, Tmem150a, Cacng4, Ilk, Arhgap6, Sigirr, Adgra1, Col22a1, Timp3, Fah, LOC102288414, Gdf11, Zfp462, Maob, Stmn4, Slc5a9, ZNF226, Cdh24, Abhd12b, Prkch, AKR1C4, Esyt2, Slc37a1, Sox2, Acsl3,
Ptk6, Ankrd34c, Akr7a5, Pappa2, Gabra4, Ppp2r5d, Gli1, Rgma, Inpp4b, Creg1, Snx29, Tspan33, Vps52, Aspm, Ghrl, Tmpo, Tll2, Fabp3, Gpr153, Mrps7, Zfp428, Arhgap19, Tmprss11e, Gjc1, Plcxd2,
Spon1, Mettl8, Syt9, Rab3c, Glipr2, Flnb, C2ORF88, Cenpk, Rasl11a, Ptpn4, Rbfox1, Polk, Arvcf, Gabrg3, Anapc7, Tox3, Calb1, Grb7, Mboat1, Rest, Pgpep1l, Zfp423, Sh3kbp1, Fam20c, C1ORF95,
Pyy, Cyld, Atoh8, Cacnb2, Rgs16, Lef1, Bloc1s1, Amotl1, Ntng1, Mtx2, Cbln4, Tmem8b, Mepe, Avpr1a, Jam2, Ralyl, Col15a1, Haao, C11ORF53, Akr1e1, Gdpd5, Tnnt1, Plcb4, Med12l, Atad5,
Hes1, Aebp1, Map3k11, Ankrd23, Ccdc136, Smtnl2, Mark4, Ybey, Snx6, Trps1, Zmynd19, Chrna4, Septin10, Stat4, Rcn1, Tpo, Shisa9, Smndc1, Fxyd7, Gstcd, Ankrd52, Cspp1, Psmc3, Socs6, Spock1,
Atp11b

Down-regulated or lower (300):
Barx1, Cby3, Gulp1, Lyrm1, SLC22A25, Ankle1, Gstm5, C8ORF59, Scfd2, Sytl1, Tmem60, Mthfd2l, Slc5a11, Prkab1, Caln1, Lefty1, Dhdh, Lrrc55, Lrrn4, Sf3b3, Krt76, Bhlhe23, Neil3, Fam98a, Kcnip1,
Zcwpw2, Kcns3, Nucb1, Tfap2a, Txnl4a, Dmrt1, Pdpn, Ccdc93, Pkhd1, Steap3, Psenen, Aif1l, Armc3, Btg3, Tfdp2, Psd4, Gsdma, Prickle3, Snx17, Hspb1, Taar6, Polr2b, Tstd1, Klb, Zfp382,
Popdc2, Igfn1, Marchf10, Pin4, Pop1, Iapp, F9, Lrrc61, Cby2, Fignl1, Aadacl4, Hoxc13, Itprip, Egfl6, Ube2d2a, Hycc1, Fgg, C2ORF69, Rasl11b, Rab4b, Cldn10, Slc30a8, Phospho1, Il23a, Polr1b,
Dytn, Rpa3, Nt5c1a, Pros1, Sgca, Lrrc18, Dpagt1, Sspn, Def6, Tmem14c, Snrpb2, Omd, Acot8, Gins4, Tcaf2, Enpp2, Itih4, Pdzd8, Cnga1, Nek3, C12ORF42, Rapgef4, Lrrc66, Lyzl4, Slc46a2,
Foxs1, Dennd3, Zbtb48, Umod, C14ORF79, Arhgap15, Frat2, Gpr143, Ppp1r3b, Afdn, Eif1ax, Krt6b, Ttc16, Cntf, Prrx1, Cldn16, Bdkrb2, Bid, Plscr5, Oxa1l, Myo7a, Ikzf4, Irx4, F2rl3, Zbtb11,
Hyal4, Shroom1, Zbtb39, Ccdc14, DUSP13, Psmb8, Slc28a2, Zan, Xpot, Larp7, Scp2, Krt25, Tmem205, Med26, Gprasp3, Sf3b4, Ndufa8, Pkd2, Rhod, Tubal3, GZMH, Ldoc1, Slain2, Arl5b, Garin5b,
Gorab, Jak1, Lck, Bmp8a, Zc3hav1, Pafah2, Lrrc58, Slc37a4, Mblac2, Foxred2, Apol8, Mthfd2, Slc25a21, Rab33b, Spata3, Ranbp6, Phlda2, Cdh1, Dchs1, Tppp2, Slc35f4, Thap12, CXORF21, Tlr6, Pear1,
Oas3, Slc6a15, Gpx7, Gpx6, Rnf139, Gk5, ZNF469, Artn, Gdf9, Cox17, Ocstamp, Diaph1, Ormdl2, Slc4a7, Cenpo, Htra1, Gpn3, Rapgef5, Pram1, Fbxo27, Xrn1, Sp6, Slfnl1, Tlr3, Tmem135, Mad2l1,
Gtf2e2, Mpo, Edn1, Ppie, Pskh1, Ffar3, Vars2, Cd40lg, Txndc8, Cpa2, Nlrp6, Dpm2, Nmu, Trim38, S100a14, Acp1, Tnk2, Rab32, Krt15, Tmem120a, Ahsg, Pdcd1lg2, Sfmbt2, Xkr6, Slc7a14,
Rpf1, Mapre1, Wdr55, C2ORF76, Rmnd5b, Tab1, Paqr3, Nedd1, Eif3k, Fabp1, Clip1, Hmgcl, Hyal2, Cdc45, Tnni2, Mustn1, Cyp27b1, Miox, C6ORF165, Cdca5, Mzt1, Rps6ka6, Rpe65, Stard8, Gp9,
Uspl1, Rpl12, Wdr27, Psmb10, Shpk, Izumo3, Ldhc, Slitrk4, Il9r, Fbxo24, Uba1, Elmod1, Zfand2b, Tas2r142-ps5, Csrp3, Ttr, Asf1b, Cxcr5, Ipp, Ahdc1, Mtmr2, Vsig4, Pggt1b, Slc1a4, Tnfrsf11b,
Zfp672, Grhpr, Rab39a, Dpp3, Pigc, Hoxb5, Nr6a1, Pde8b, Wdr62, Gfra4, Syde1, Itk, Sirpb1a, Polr2d, REN, Ypel5, Dlgap2, Pofut1, C8ORF58, C17ORF104, Tnni3k, Ggt6, Pdlim4, Mrps6
